Organism: Caenorhabditis elegans
Source: Alliance of Genome Resources curated wild-type expression

Genes expressed here (3):
- elt-6 (Transcription factor elt-6): (Nematoda Life Stage, in situ reporter) PMID:11532911
- egl-18 (Putative transcription factor egl-18): (Nematoda Life Stage, in situ reporter) PMID:11532911
- ten-1 (EGF-like domain-containing protein;Teneurin-1;Tox-GHH domain-containing protein): (Nematoda Life Stage, in situ reporter) PMID:15936327

Structure: ABpraaaaapv
embryonic cell
Identifier: WBbt:0005917
Parent terms: is a apoptotic cell; is a embryonic cell
